Gene set: PMC7068927-12885 2020 6709 MOESM1 ESM.docx-0-CHEK1 CHEK1
Species: Homo sapiens
Database: Enrichr library Rummagene kinases
Study: PMC7068927
Set type: gene sets mined from supplementary tables of open-access papers
Resource: https://rummagene.com/

Genes (38):
- CRTC1 (CREB regulated transcription coactivator 1)
- CRKL (CRK like proto-oncogene, adaptor protein)
- CLP1 (cleavage factor polyribonucleotide kinase subunit 1)
- CNOT3 (CCR4-NOT transcription complex subunit 3)
- CLIP1 (CAP-Gly domain containing linker protein 1)
- CSDE1 (cold shock domain containing E1)
- CIC (capicua transcriptional repressor)
- CLCA2 (chloride channel accessory 2)
- CRTC3 (CREB regulated transcription coactivator 3)
- CNBP (CCHC-type zinc finger nucleic acid binding protein)
- CRLF2 (cytokine receptor like factor 2)
- CHIC2 (cysteine rich hydrophobic domain 2)
- CKS1B (CDC28 protein kinase regulatory subunit 1B)
- CREB3L1 (cAMP responsive element binding protein 3 like 1)
- CIITA (class II major histocompatibility complex transactivator)
- COX6C (cytochrome c oxidase subunit 6C)
- COL2A1 (collagen type II alpha 1 chain)
- COG5 (component of oligomeric golgi complex 5)
- CMC4 (C-X9-C motif containing 4)
- CLTC (clathrin heavy chain)
- CTCF (CCCTC-binding factor)
- CHFR (checkpoint with forkhead and ring finger domains)
- CNTRL (centriolin)
- CSF3R (colony stimulating factor 3 receptor)
- CSMD3 (CUB and Sushi multiple domains 3)
- CREBBP (CREB binding lysine acetyltransferase)
- CHN1 (chimerin 1)
- CSF1R (colony stimulating factor 1 receptor)
- CRBN (cereblon)
- CHEK2 (checkpoint kinase 2)
- CREB1 (cAMP responsive element binding protein 1)
- CMPK1 (cytidine/uridine monophosphate kinase 1)
- COL1A2 (collagen type I alpha 2 chain)
- CSF1 (colony stimulating factor 1)
- COL18A1 (collagen type XVIII alpha 1 chain)
- COL1A1 (collagen type I alpha 1 chain)
- CREB3L2 (cAMP responsive element binding protein 3 like 2)
- COL6A3 (collagen type VI alpha 3 chain)
